Compound: PHOSPHAMIDON
Species: Homo sapiens
Database: DSigDB
Evidence: text mining of abstracts

Genes named with it (11):
- AATF (apoptosis antagonizing transcription factor): PMID 21679767, 21434689, 21434689, 21434689, 23698772, 23344193
- ACHE (acetylcholinesterase (Yt blood group)): PMID 20146521, 20353344, 20737266, 21434689, 23698772, 23344193
- APP (amyloid beta precursor protein): PMID 22222157, 23877922, 22407769, 22407769, 23344193
- ARSA (arylsulfatase A): PMID 20304981, 23533252, 21774288, 21741813, 22748212, 24719152
- CYP2C8 (cytochrome P450 family 2 subfamily C member 8): PMID 21222608, 21222608, 21786339, 21786339, 24753822, 24753822
- CYREN (cell cycle regulator of NHEJ): PMID 21761669, 23932678, 22544731, 21688050, 24871333, 24792515
- GYPE (glycophorin E (MNS blood group)): PMID 23333907, 22874791, 22874791, 23339253, 23339253, 21284263
- HBB (hemoglobin subunit beta): PMID 20813635, 23189142, 24006177, 21684219, 24406683
- PRSS3 (serine protease 3): PMID 24557951, 24436204, 21453738, 24835197, 23124490, 23877922
- UGT1A10 (UDP glucuronosyltransferase family 1 member A10): PMID 24601226, 24829606, 24829606, 24829606, 23237733, 23237733
- UGT2B7 (UDP glucuronosyltransferase family 2 member B7): PMID 22874791, 21284263, 23148031, 21553653, 23016456, 22957438
